Organism: Homo sapiens
Source: miEAA, miRTarBase mature

microRNAs (1):
- hsa-miR-34a-5p

microRNA set: RNF169
